Organism: Homo sapiens
Source: TFLink, small- and large-scale evidence (part 4 of 4)

Targets, continued:
SLC10A7, SLC11A2, SLC12A1, SLC12A2, SLC12A4, SLC12A5, SLC12A6, SLC12A7, SLC12A8, SLC12A9, SLC13A3, SLC13A4, SLC13A5, SLC14A1, SLC15A1, SLC15A2, SLC15A3, SLC15A4, SLC16A10, SLC16A11, SLC16A12, SLC16A13, SLC16A14, SLC16A2, SLC16A3,
SLC16A5, SLC16A6, SLC16A7, SLC16A9, SLC17A3, SLC17A5, SLC17A6, SLC17A7, SLC17A8, SLC17A9, SLC18A2, SLC18A3, SLC18B1, SLC19A1, SLC19A2, SLC19A3, SLC1A1, SLC1A2, SLC1A3, SLC1A4, SLC1A5, SLC1A6, SLC20A1, SLC20A2, SLC22A11,
SLC22A15, SLC22A17, SLC22A2, SLC22A23, SLC22A3, SLC22A31, SLC22A4, SLC22A5, SLC22A8, SLC23A2, SLC24A1, SLC24A2, SLC24A3, SLC24A4, SLC24A5, SLC25A1, SLC25A10, SLC25A11, SLC25A12, SLC25A13, SLC25A14, SLC25A15, SLC25A16, SLC25A17, SLC25A19,
SLC25A20, SLC25A23, SLC25A24, SLC25A25, SLC25A26, SLC25A27, SLC25A28, SLC25A29, SLC25A3, SLC25A30, SLC25A32, SLC25A33, SLC25A35, SLC25A36, SLC25A37, SLC25A38, SLC25A39, SLC25A4, SLC25A40, SLC25A42, SLC25A43, SLC25A48, SLC25A5, SLC25A51, SLC25A53,
SLC25A6, SLC26A10P, SLC26A11, SLC26A2, SLC26A4, SLC26A5, SLC26A6, SLC26A8, SLC27A1, SLC27A2, SLC27A3, SLC27A4, SLC27A5, SLC27A6, SLC29A1, SLC29A2, SLC29A3, SLC2A1, SLC2A11, SLC2A13, SLC2A14, SLC2A2, SLC2A4, SLC2A4RG, SLC2A5,
SLC2A6, SLC2A8, SLC2A9, SLC30A1, SLC30A10, SLC30A2, SLC30A3, SLC30A4, SLC30A5, SLC30A6, SLC30A7, SLC30A9, SLC31A1, SLC31A2, SLC32A1, SLC33A1, SLC33A2, SLC34A1, SLC35A1, SLC35A3, SLC35A4, SLC35A5, SLC35B1, SLC35B2, SLC35B3,
SLC35B4, SLC35C1, SLC35D1, SLC35D2, SLC35D3, SLC35D4, SLC35E1, SLC35E3, SLC35E4, SLC35F1, SLC35F2, SLC35F3, SLC35F5, SLC35F6, SLC35G1, SLC35G2, SLC35G6, SLC35H1, SLC36A4, SLC37A1, SLC37A2, SLC37A3, SLC38A10, SLC38A12, SLC38A2,
SLC38A4, SLC38A5, SLC38A6, SLC38A7, SLC38A8, SLC38A9, SLC39A1, SLC39A11, SLC39A13, SLC39A14, SLC39A3, SLC39A6, SLC39A7, SLC39A9, SLC3A2, SLC40A1, SLC41A1, SLC41A2, SLC41A3, SLC43A1, SLC43A2, SLC43A3, SLC44A1, SLC44A2, SLC44A3,
SLC44A4, SLC45A1, SLC45A3, SLC45A4, SLC46A2, SLC46A3, SLC48A1, SLC49A3, SLC49A4, SLC4A10, SLC4A11, SLC4A1AP, SLC4A2, SLC4A3, SLC4A4, SLC4A7, SLC4A8, SLC50A1, SLC51A, SLC52A1, SLC52A2, SLC5A3, SLC5A6, SLC5A7, SLC5A8,
SLC60A1, SLC60A2, SLC66A1, SLC66A1LP, SLC66A2, SLC66A3, SLC67A1, SLC67A2, SLC6A1, SLC6A11, SLC6A12, SLC6A15, SLC6A17, SLC6A2, SLC6A20, SLC6A3, SLC6A4, SLC6A5, SLC6A6, SLC6A7, SLC6A8, SLC6A9, SLC71A1, SLC71A2, SLC71A3P,
SLC75A1, SLC7A1, SLC7A10, SLC7A14, SLC7A2, SLC7A3, SLC7A4, SLC7A5, SLC7A6, SLC7A6OS, SLC7A7, SLC7A8, SLC7A9, SLC8A1, SLC8A2, SLC8A3, SLC8B1, SLC9A2, SLC9A3, SLC9A5, SLC9A6, SLC9A7, SLC9A8, SLC9B1, SLC9B2,
SLC9C1, SLC9D1, SLCO2A1, SLCO3A1, SLCO4A1, SLCO4C1, SLCO5A1, SLF1, SLF2, SLFN11, SLFN12, SLFN12L, SLFN13, SLFN5, SLIRP, SLIRP-OT1, SLIT1, SLIT2, SLIT3, SLITRK1, SLITRK2, SLITRK3, SLITRK4, SLITRK5, SLK,
SLTM, SLU7, SLX4, SLX4IP, SLX9, SMAD1, SMAD2, SMAD3, SMAD4, SMAD5, SMAD6, SMAD7, SMAD9, SMAGP, SMAP1, SMAP2, SMARCA1, SMARCA2, SMARCA4, SMARCA5, SMARCAD1, SMARCAL1, SMARCB1, SMARCC1, SMARCC2,
SMARCD1, SMARCD2, SMARCD3, SMARCE1, SMC1A, SMC1B, SMC2, SMC3, SMC4, SMC5, SMC6, SMCHD1, SMCO4, SMCR8, SMDT1, SMG1, SMG5, SMG6, SMG7, SMG8, SMG9, SMIM1, SMIM10, SMIM10L1, SMIM10L2A,
SMIM10L2B, SMIM12, SMIM13, SMIM14, SMIM15, SMIM19, SMIM20, SMIM24, SMIM26, SMIM29, SMIM30, SMIM32, SMIM39, SMIM41, SMIM43, SMIM7, SMKR1, SMNDC1, SMO, SMOC2, SMOX, SMPD1, SMPD2, SMPD3, SMPD4,
SMPDL3A, SMPDL3B, SMS, SMTN, SMTNL2, SMU1, SMUG1, SMURF1, SMURF2, SMYD2, SMYD3, SMYD4, SMYD5, SNAI1, SNAI2, SNAI3, SNAP23, SNAP25, SNAP29, SNAP47, SNAP91, SNAPC1, SNAPC2, SNAPC3, SNAPC4,
SNAPC5, SNAPIN, SNCA, SNCAIP, SNCB, SND1, SNED1, SNF8, SNIP1, SNN, SNORC, SNPH, SNRK, SNRNP200, SNRNP25, SNRNP27, SNRNP35, SNRNP40, SNRNP48, SNRNP70, SNRPA, SNRPA1, SNRPB, SNRPB2, SNRPC,
SNRPD1, SNRPD2, SNRPD3, SNRPE, SNRPF, SNRPG, SNRPN, SNTA1, SNTB1, SNTB2, SNTG1, SNTG2, SNU13, SNUPN, SNW1, SNX1, SNX10, SNX11, SNX12, SNX13, SNX14, SNX15, SNX16, SNX17, SNX18,
SNX19, SNX2, SNX21, SNX22, SNX24, SNX25, SNX29, SNX3, SNX30, SNX31, SNX32, SNX33, SNX4, SNX5, SNX6, SNX7, SNX8, SNX9, SOAT1, SOAT2, SOBP, SOCS1, SOCS2, SOCS3, SOCS4,
SOCS5, SOCS6, SOCS7, SOD1, SOD2, SOHLH2, SON, SORBS1, SORBS2, SORBS3, SORCS1, SORCS2, SORCS3, SORD, SORL1, SORT1, SOS1, SOS2, SOWAHA, SOWAHB, SOWAHC, SOWAHD, SOX1, SOX10, SOX11,
SOX12, SOX13, SOX14, SOX17, SOX2, SOX21, SOX3, SOX5, SOX6, SOX7, SOX8, SOX9, SP1, SP110, SP2, SP3, SP4, SP5, SP6, SP7, SP8, SP9, SPA17, SPACA5, SPACA6,
SPACA9, SPAG1, SPAG16, SPAG17, SPAG4, SPAG5, SPAG6, SPAG7, SPAG8, SPAG9, SPART, SPAST, SPATA1, SPATA12, SPATA13, SPATA17, SPATA18, SPATA2, SPATA20, SPATA24, SPATA2L, SPATA32, SPATA33, SPATA4, SPATA6,
SPATA7, SPATC1L, SPATS1, SPATS2, SPATS2L, SPC24, SPC25, SPCS1, SPCS2, SPCS3, SPDL1, SPDYA, SPDYC, SPECC1, SPEF1, SPEF2, SPEG, SPEN, SPESP1, SPG11, SPG21, SPG7, SPHK1, SPHK2, SPHKAP,
SPI1, SPIB, SPICE1, SPIDR, SPIN1, SPIN2A, SPIN2B, SPIN3, SPIN4, SPINDOC, SPINK2, SPINK9, SPINT1, SPINT2, SPINT4, SPIRE1, SPIRE2, SPMAP1, SPMAP2L, SPMIP4, SPMIP5, SPMIP6, SPMIP8, SPNS1, SPNS2,
SPOCD1, SPOCK2, SPOCK3, SPON1, SPON2, SPOP, SPOPL, SPOUT1, SPPL2A, SPPL2B, SPPL3, SPR, SPRED1, SPRED2, SPRED3, SPRING, SPRTN, SPRY2, SPRY4, SPRYD3, SPRYD4, SPRYD7, SPSB1, SPSB2, SPSB4,
SPTAN1, SPTB, SPTBN1, SPTBN2, SPTBN4, SPTLC1, SPTLC2, SPTSSA, SPTSSB, SPTY2D1, SPX, SQLE, SQSTM1, SRC, SRCAP, SRCIN1, SRD5A1, SRD5A2, SRD5A3, SREBF2, SREK1, SREK1IP1, SRF, SRFBP1, SRGAP1,
SRGAP2, SRGAP3, SRI, SRL, SRM, SRP14, SRP19, SRP54, SRP68, SRP72, SRP9, SRPK1, SRPK2, SRPRA, SRPRB, SRPX, SRR, SRRD, SRRM1, SRRM2, SRRM3, SRRM4, SRRM5, SRRT, SRSF1,
SRSF10, SRSF11, SRSF12, SRSF2, SRSF3, SRSF5, SRSF6, SRSF7, SRSF8, SRSF9, SRXN1, SS18, SS18L1, SS18L2, SSB, SSBP1, SSBP2, SSBP3, SSBP4, SSC4D, SSH1, SSH2, SSH3, SSNA1, SSPN,
SSPOP, SSR1, SSR2, SSR3, SSR4, SSRP1, SSTR2, SSTR3, SSTR4, SSU72, SSUH2, SSX2IP, ST13, ST14, ST20, ST3GAL1, ST3GAL2, ST3GAL3, ST3GAL4, ST3GAL5, ST3GAL6, ST6GAL1, ST6GAL2, ST6GALNAC3, ST6GALNAC4,
ST6GALNAC5, ST6GALNAC6, ST7, ST7L, ST8SIA1, ST8SIA2, ST8SIA4, ST8SIA5, ST8SIA6, STAB1, STAB2, STAC, STAC2, STAG1, STAG2, STAG3, STAM, STAM2, STAMBP, STAMBPL1, STAP2, STARD10, STARD13, STARD3, STARD3NL,
STARD4, STARD5, STARD6, STARD7, STARD8, STARD9, STAT1, STAT2, STAT3, STAT5B, STAT6, STAU1, STAU2, STBD1, STC1, STC2, STEAP1, STEAP1B, STEAP2, STEAP3, STEAP4, STEEP1, STIL, STIM1, STIM2,
STIMATE, STIMATE-MUSTN1, STIP1, STK10, STK11, STK11IP, STK16, STK17B, STK24, STK25, STK26, STK3, STK31, STK32A, STK32B, STK32C, STK33, STK35, STK36, STK38, STK38L, STK39, STK4, STKLD1, STMN1,
STMN3, STMN4, STMND1, STMP1, STN1, STOM, STOML1, STOML2, STON1, STON2, STOX1, STOX2, STPG1, STPG2, STRADA, STRADB, STRAP, STRBP, STRIP2, STRN, STRN3, STRN4, STT3A, STT3B, STUB1,
STUM, STX10, STX11, STX12, STX16, STX16-NPEPL1, STX17, STX18, STX1A, STX1B, STX2, STX3, STX4, STX5, STX6, STX7, STX8, STXBP1, STXBP2, STXBP3, STXBP4, STXBP5, STXBP5L, STXBP6, STYK1,
STYXL1, SUCLA2, SUCLG1, SUCLG2, SUCO, SUDS3, SUFU, SUGCT, SUGP1, SUGP2, SUGT1, SULF1, SULF2, SULT1C2, SULT4A1, SULT6B1, SUMF1, SUMF2, SUMO1, SUMO3, SUN1, SUN2, SUN5, SUOX, SUPT16H,
SUPT20H, SUPT3H, SUPT4H1, SUPT5H, SUPT6H, SUPT7L, SUPV3L1, SURF1, SURF2, SURF4, SURF6, SUSD1, SUSD3, SUSD4, SUSD5, SUSD6, SUV39H2, SUZ12, SV2B, SV2C, SVBP, SVEP1, SVIL, SVIP, SVOP,
SVOPL, SWAP70, SWI5, SWSAP1, SWT1, SYAP1, SYBU, SYCE2, SYCE3, SYCN, SYCP1, SYCP2, SYCP2L, SYCP3, SYDE1, SYDE2, SYF2, SYK, SYMPK, SYN1, SYN2, SYN3, SYNC, SYNCRIP, SYNDIG1,
SYNDIG1L, SYNE2, SYNE4, SYNGAP1, SYNGR1, SYNGR2, SYNGR3, SYNGR4, SYNJ1, SYNJ2, SYNPO, SYNPO2, SYNPR, SYNRG, SYP, SYPL1, SYPL2, SYS1, SYS1-DBNDD2, SYT1, SYT10, SYT13, SYT14, SYT15, SYT16,
SYT17, SYT2, SYT3, SYT4, SYT5, SYT6, SYT7, SYT9, SYTL1, SYTL2, SYTL4, SYVN1, SZRD1, SZT2, TAB1, TAB2, TAB3, TAC1, TACC1, TACC2, TACC3, TACO1, TACR1, TACR3, TADA3,
TAF10, TAF11, TAF12, TAF13, TAF15, TAF1A, TAF1B, TAF1C, TAF1D, TAF2, TAF3, TAF4, TAF4B, TAF5, TAF5L, TAF6, TAF6L, TAF7, TAF8, TAF9, TAF9B, TAFA1, TAFA2, TAFA3, TAFA4,
TAFA5, TAFAZZIN, TAGLN, TAGLN2, TAL1, TALDO1, TAMALIN, TAMM41, TANC1, TANGO2, TANGO6, TANK, TAOK1, TAOK2, TAOK3, TAP1, TAP2, TAPBP, TAPT1, TARBP1, TARBP2, TARDBP, TARS1, TARS2, TAS1R1,
TAS2R14, TASOR, TASOR2, TASP1, TATDN1, TATDN2, TATDN3, TAX1BP1, TAX1BP3, TBC1D1, TBC1D10A, TBC1D10B, TBC1D12, TBC1D13, TBC1D14, TBC1D15, TBC1D16, TBC1D17, TBC1D19, TBC1D2, TBC1D20, TBC1D22A, TBC1D22B, TBC1D23, TBC1D24,
TBC1D2B, TBC1D30, TBC1D31, TBC1D32, TBC1D4, TBC1D5, TBC1D7, TBC1D8, TBC1D8B, TBC1D9, TBC1D9B, TBCA, TBCB, TBCC, TBCCD1, TBCD, TBCE, TBCEL, TBCK, TBK1, TBKBP1, TBL1X, TBL1XR1, TBL1Y, TBL2,
TBL3, TBP, TBPL1, TBR1, TBX1, TBX15, TBX18, TBX2, TBX20, TBX21, TBX22, TBX3, TBX4, TBX5, TBX6, TBXA2R, TBXAS1, TBXT, TC2N, TCAF1, TCAF2C, TCAIM, TCAP, TCEA1, TCEA2,
TCEA3, TCEAL1, TCEAL3, TCEAL4, TCEAL8, TCEAL9, TCEANC, TCEANC2, TCERG1, TCERG1L, TCF12, TCF15, TCF19, TCF20, TCF21, TCF24, TCF25, TCF3, TCF4, TCF7, TCF7L1, TCF7L2, TCFL5, TCHP, TCIRG1,
TCN2, TCP1, TCP11, TCP11L1, TCP11L2, TCTA, TCTN1, TCTN2, TCTN3, TDG, TDH, TDP1, TDP2, TDRD10, TDRD12, TDRD15, TDRD3, TDRD5, TDRD7, TDRKH, TDRP, TEAD1, TEAD2, TEAD3, TEAD4,
TEC, TECPR1, TECPR2, TECR, TEDC1, TEDC2, TEF, TEFM, TEK, TEKT1, TEKT2, TEKT3, TEKT5, TEKTL1, TELO2, TEN1, TENM3, TENM4, TENT2, TENT4A, TENT4B, TENT5A, TENT5C, TENT5D, TEP1,
TEPSIN, TERF2, TERF2IP, TERT, TES, TESC, TESK1, TESK2, TESPA1, TET1, TET2, TET3, TEX10, TEX14, TEX2, TEX22, TEX261, TEX264, TEX30, TEX38, TEX55, TEX56P, TEX9, TFAM, TFAP2A,
TFAP2C, TFAP2E, TFAP4, TFB1M, TFB2M, TFCP2, TFCP2L1, TFDP1, TFDP2, TFE3, TFEB, TFG, TFIP11, TFPI2, TFPT, TFR2, TFRC, TGDS, TGFA, TGFB1, TGFB1I1, TGFB2, TGFB3, TGFBI, TGFBR2,
TGFBR3, TGFBRAP1, TGIF1, TGIF2, TGIF2-RAB5IF, TGM2, TGOLN2, TGS1, THADA, THAP1, THAP10, THAP11, THAP12, THAP2, THAP3, THAP4, THAP5, THAP6, THAP7, THAP8, THAP9, THBD, THBS1, THBS2, THBS3,
THBS4, THEM4, THEM6, THEMIS2, THG1L, THNSL1, THNSL2, THOC1, THOC2, THOC3, THOC6, THOC7, THOP1, THPO, THRAP3, THRB, THSD1, THSD4, THSD7A, THSD7B, THSD8, THTPA, THUMPD1, THUMPD2, THUMPD3,
THY1, THYN1, TIAL1, TIAM1, TIAM2, TICAM1, TICAM2, TICRR, TIFA, TIGD1, TIGD2, TIGD3, TIGD4, TIGD5, TIGD6, TIGD7, TIMCC, TIMELESS, TIMM10, TIMM10B, TIMM13, TIMM17A, TIMM17B, TIMM21, TIMM22,
TIMM23, TIMM23B, TIMM29, TIMM44, TIMM50, TIMM8B, TIMM9, TIMMDC1, TIMP1, TIMP2, TIMP3, TINCR, TINF2, TIPARP, TIPE1, TIPE3, TIPIN, TIPRL, TIRAP, TJP1, TJP2, TJP3, TK1, TK2, TKFC,
TKT, TLCD1, TLCD2, TLCD3A, TLCD3B, TLCD4, TLCD4-RWDD3, TLCD5, TLE1, TLE2, TLE3, TLE4, TLE5, TLE6, TLK1, TLL1, TLL2, TLN1, TLN2, TLNRD1, TLR2, TLR3, TLR5, TLX1, TLX2,
TLX3, TM2D1, TM2D2, TM2D3, TM4SF19, TM6SF1, TM6SF2, TM7SF2, TM7SF3, TM9SF1, TM9SF2, TM9SF3, TM9SF4, TMA16, TMA7, TMBIM1, TMBIM4, TMBIM6, TMC4, TMC5, TMC6, TMC7, TMC8, TMCC1, TMCC2,
TMCC3, TMCO1, TMCO4, TMCO6, TMED1, TMED10, TMED2, TMED3, TMED4, TMED5, TMED7, TMED8, TMED9, TMEFF1, TMEFF2, TMEM100, TMEM101, TMEM106A, TMEM106B, TMEM106C, TMEM107, TMEM108, TMEM109, TMEM11, TMEM114,
TMEM115, TMEM116, TMEM117, TMEM120A, TMEM120B, TMEM121, TMEM121B, TMEM123, TMEM125, TMEM126A, TMEM126B, TMEM127, TMEM128, TMEM129, TMEM130, TMEM131, TMEM131L, TMEM132A, TMEM132B, TMEM132C, TMEM132D, TMEM132E, TMEM134, TMEM135, TMEM138,
TMEM141, TMEM143, TMEM144, TMEM145, TMEM147, TMEM14A, TMEM14B, TMEM14C, TMEM150A, TMEM150C, TMEM151A, TMEM151B, TMEM158, TMEM160, TMEM161A, TMEM161B, TMEM163, TMEM164, TMEM165, TMEM167A, TMEM167B, TMEM168, TMEM169, TMEM170A, TMEM170B,
TMEM171, TMEM175, TMEM176A, TMEM176B, TMEM177, TMEM178A, TMEM178B, TMEM179, TMEM179B, TMEM18, TMEM181, TMEM182, TMEM183A, TMEM184B, TMEM184C, TMEM185A, TMEM185B, TMEM186, TMEM187, TMEM190, TMEM191C, TMEM192, TMEM196, TMEM198, TMEM200A,
TMEM200B, TMEM200C, TMEM201, TMEM203, TMEM205, TMEM208, TMEM209, TMEM213, TMEM214, TMEM215, TMEM216, TMEM217, TMEM218, TMEM219, TMEM220, TMEM221, TMEM222, TMEM223, TMEM229A, TMEM229B, TMEM230, TMEM231, TMEM232, TMEM233, TMEM234,
TMEM235, TMEM237, TMEM238, TMEM238L, TMEM240, TMEM242, TMEM243, TMEM245, TMEM248, TMEM25, TMEM250, TMEM253, TMEM254, TMEM255A, TMEM255B, TMEM256, TMEM256-PLSCR3, TMEM258, TMEM259, TMEM26, TMEM263, TMEM266, TMEM267, TMEM268, TMEM271,
TMEM272, TMEM275, TMEM33, TMEM35B, TMEM37, TMEM38A, TMEM38B, TMEM39A, TMEM39B, TMEM40, TMEM41A, TMEM41B, TMEM42, TMEM43, TMEM44, TMEM45A, TMEM45B, TMEM47, TMEM50A, TMEM50B, TMEM51, TMEM52, TMEM53, TMEM54, TMEM59,
TMEM59L, TMEM60, TMEM61, TMEM62, TMEM63A, TMEM63B, TMEM63C, TMEM64, TMEM65, TMEM67, TMEM68, TMEM69, TMEM70, TMEM74, TMEM74B, TMEM79, TMEM80, TMEM86A, TMEM87A, TMEM87B, TMEM88, TMEM8B, TMEM9, TMEM91, TMEM92,
TMEM94, TMEM97, TMEM98, TMEM9B, TMF1, TMIE, TMLHE, TMOD1, TMOD2, TMOD3, TMPO, TMPPE, TMPRSS11F, TMPRSS12, TMPRSS13, TMPRSS2, TMPRSS3, TMPRSS4, TMPRSS6, TMSB10, TMSB15A, TMSB15B, TMSB4X, TMSB4Y, TMT1B,
TMTC1, TMTC2, TMTC3, TMTC4, TMUB1, TMUB2, TMX2, TMX3, TMX4, TNC, TNFAIP1, TNFAIP2, TNFAIP3, TNFAIP8, TNFRSF10A, TNFRSF10B, TNFRSF10C, TNFRSF10D, TNFRSF11A, TNFRSF11B, TNFRSF12A, TNFRSF13C, TNFRSF14, TNFRSF18, TNFRSF19,
TNFRSF1A, TNFRSF1B, TNFRSF21, TNFRSF25, TNFRSF6B, TNFRSF8, TNFSF12, TNFSF13B, TNFSF15, TNFSF9, TNIK, TNIP2, TNIP3, TNK1, TNK2, TNKS, TNN, TNNC1, TNNC2, TNNI3, TNNI3K, TNNT1, TNPO1, TNPO2, TNPO3,
TNR, TNRC18, TNRC6A, TNRC6B, TNRC6C, TNS1, TNS2, TNS3, TOB1, TOB2, TOE1, TOGARAM1, TOLLIP, TOM1, TOM1L1, TOM1L2, TOMM20L, TOMM22, TOMM34, TOMM40L, TOMM5, TOMM6, TOMM7, TOMM70, TONSL,
TOP1, TOP1MT, TOP2A, TOP2B, TOP3A, TOP3B, TOP6BL, TOPBP1, TOPORS, TOR1A, TOR1AIP1, TOR1AIP2, TOR1B, TOR2A, TOR3A, TOR4A, TOX, TOX2, TOX3, TOX4, TP53, TP53BP1, TP53BP2, TP53I11, TP53I13,
TP53I3, TP53INP1, TP53INP2, TP53TG5, TP73, TPBG, TPBGL, TPCN1, TPCN2, TPD52, TPD52L1, TPD52L2, TPGS1, TPGS2, TPH2, TPI1, TPK1, TPM1, TPM2, TPM3, TPM4, TPMT, TPP1, TPP2, TPPP,
TPPP3, TPR, TPRA1, TPRG1, TPRG1L, TPRKB, TPRN, TPST1, TPT1, TPX2, TRA2A, TRA2B, TRABD, TRABD2B, TRAC, TRADD, TRAF1, TRAF2, TRAF3, TRAF3IP2, TRAF4, TRAF5, TRAF6, TRAF7, TRAFD1,
TRAIP, TRAK1, TRAK2, TRAM1, TRAM1L1, TRAM2, TRANK1, TRAP1, TRAPPC1, TRAPPC10, TRAPPC11, TRAPPC12, TRAPPC13, TRAPPC14, TRAPPC2, TRAPPC2B, TRAPPC2L, TRAPPC3, TRAPPC4, TRAPPC5, TRAPPC6A, TRAPPC6B, TRAPPC8, TRAPPC9, TRAV12-3,
TRAV22, TRAV6, TRBJ2-1, TRBJ2-2, TRBJ2-2P, TRBJ2-3, TRBJ2-4, TRBJ2-5, TRBJ2-6, TRBJ2-7, TRBV13, TRBV9, TRDJ2, TRERF1, TREX1, TREX2, TRGV1, TRGV3, TRGV8, TRH, TRHDE, TRIAP1, TRIB1, TRIB2, TRIB3,
TRIL, TRIM11, TRIM13, TRIM14, TRIM16, TRIM16L, TRIM17, TRIM2, TRIM21, TRIM22, TRIM23, TRIM24, TRIM25, TRIM26, TRIM27, TRIM28, TRIM29, TRIM3, TRIM32, TRIM33, TRIM35, TRIM36, TRIM37, TRIM39, TRIM41,
TRIM44, TRIM46, TRIM47, TRIM52, TRIM56, TRIM59, TRIM6, TRIM6-TRIM34, TRIM62, TRIM65, TRIM66, TRIM67, TRIM68, TRIM69, TRIM7, TRIM71, TRIM8, TRIM9, TRIO, TRIOBP, TRIP10, TRIP12, TRIP13, TRIP4, TRIP6,
TRIQK, TRIT1, TRMO, TRMT10A, TRMT10B, TRMT10C, TRMT11, TRMT112, TRMT13, TRMT1L, TRMT2A, TRMT2B, TRMT44, TRMT5, TRMT6, TRMT61A, TRMT61B, TRNAU1AP, TRNP1, TRNT1, TRO, TROAP, TRPA1, TRPC1, TRPC3,
TRPC4, TRPC4AP, TRPC5, TRPC7, TRPM2, TRPM3, TRPM4, TRPM6, TRPM7, TRPS1, TRPT1, TRPV4, TRRAP, TRUB1, TRUB2, TSACC, TSC1, TSC2, TSC22D1, TSC22D2, TSC22D3, TSC22D4, TSEN15, TSEN2, TSEN34,
TSEN54, TSFM, TSG101, TSGA10, TSGA10IP, TSHR, TSHZ1, TSHZ2, TSHZ3, TSKU, TSLIG1, TSLIG2, TSLIG3A, TSLIG3B, TSLIG3C, TSLP, TSN, TSNARE1, TSNAX, TSNAX-DISC1, TSNAXIP1, TSPAN10, TSPAN11, TSPAN12, TSPAN13,
TSPAN14, TSPAN15, TSPAN16, TSPAN17, TSPAN18, TSPAN19, TSPAN2, TSPAN3, TSPAN31, TSPAN33, TSPAN4, TSPAN5, TSPAN7, TSPAN9, TSPEAR, TSPO, TSPYL1, TSPYL2, TSPYL4, TSPYL5, TSR1, TSR3, TSSC4, TSSK3, TSSK6,
TST, TSTD1, TSTD2, TTBK1, TTBK2, TTC1, TTC12, TTC13, TTC14, TTC16, TTC17, TTC19, TTC21A, TTC21B, TTC22, TTC23, TTC23L, TTC27, TTC28, TTC29, TTC3, TTC31, TTC32, TTC33, TTC38,
TTC39A, TTC39B, TTC39C, TTC4, TTC6, TTC7A, TTC7B, TTC8, TTC9, TTC9C, TTF1, TTF2, TTI1, TTI2, TTK, TTL, TTLL1, TTLL10, TTLL11, TTLL12, TTLL13, TTLL3, TTLL4, TTLL5, TTLL6,
TTLL7, TTLL8, TTLL9, TTPA, TTPAL, TTYH1, TTYH2, TTYH3, TUB, TUBA1A, TUBA1B, TUBA1C, TUBA4A, TUBA4B, TUBA8, TUBB2A, TUBB2B, TUBB4A, TUBB4B, TUBB6, TUBB8, TUBD1, TUBE1, TUBG1, TUBG2,
TUBGCP2, TUBGCP3, TUBGCP5, TUBGCP6, TUFM, TUFT1, TULP1, TULP2, TULP3, TULP4, TUNAR, TUSC1, TUSC2, TUT1, TUT4, TUT7, TVP23A, TVP23C, TWF1, TWF2, TWIST1, TWIST2, TWNK, TWSG1, TXLNA,
TXLNG, TXN, TXN2, TXNDC11, TXNDC12, TXNDC15, TXNDC16, TXNDC17, TXNDC5, TXNDC9, TXNIP, TXNL1, TXNL4A, TXNL4B, TXNRD1, TXNRD2, TXNRD3, TYK2, TYMP, TYMS, TYROBP, TYSND1, TYW1, TYW1B, TYW2,
TYW3, TYW5, TZMP1, U2AF1, U2AF1L4, U2AF2, U2SURP, UACA, UAP1, UAP1L1, UBA1, UBA2, UBA5, UBA52, UBAC1, UBAC2, UBALD1, UBAP1, UBAP1L, UBAP2, UBAP2L, UBASH3B, UBB, UBE2A, UBE2B,
UBE2C, UBE2D1, UBE2D2, UBE2D3, UBE2D4, UBE2E1, UBE2E2, UBE2E3, UBE2F, UBE2F-SCLY, UBE2G1, UBE2G2, UBE2H, UBE2I, UBE2J1, UBE2J2, UBE2K, UBE2L3, UBE2L5, UBE2L6, UBE2M, UBE2N, UBE2O, UBE2Q1, UBE2Q2,
UBE2QL1, UBE2R2, UBE2S, UBE2V1, UBE2V2, UBE2W, UBE2Z, UBE3A, UBE3B, UBE3C, UBE3D, UBE4A, UBE4B, UBFD1, UBIAD1, UBL3, UBL4A, UBL5, UBL7, UBLCP1, UBN1, UBN2, UBOX5, UBP1, UBQLN1,
UBQLN2, UBQLN4, UBR1, UBR2, UBR3, UBR4, UBR7, UBTD1, UBTD2, UBTF, UBXN1, UBXN10, UBXN11, UBXN2A, UBXN2B, UBXN4, UBXN6, UBXN7, UBXN8, UCHL3, UCHL5, UCK1, UCKL1, UCP1, UCP2,
UEVLD, UFC1, UFD1, UFL1, UFM1, UFSP1, UFSP2, UGCG, UGDH, UGGT1, UGGT2, UGP2, UGT8, UHMK1, UHRF1, UHRF2, UIMC1, ULBP1, ULBP2, ULBP3, ULK1, ULK2, ULK3, ULK4, UMAD1,
UMPS, UNC119, UNC119B, UNC13A, UNC13B, UNC13D, UNC45A, UNC50, UNC5A, UNC5B, UNC5C, UNC5CL, UNC5D, UNC79, UNC80, UNC93B1, UNCX, UNG, UNK, UNKL, UPB1, UPF1, UPF2, UPF3A, UPK1B,
UPK2, UPK3A, UPK3BL1, UPP1, UPP2, UPRT, UQCC1, UQCC2, UQCC3, UQCC4, UQCC5, UQCC6, UQCR10, UQCR11, UQCRB, UQCRC1, UQCRC2, UQCRH, UQCRQ, URB1, URB2, URGCP, URGCP-MRPS24, URI1, URM1,
UROD, UROS, USB1, USE1, USF1, USF2, USF3, USH1C, USH1G, USHBP1, USO1, USP1, USP10, USP11, USP12, USP13, USP14, USP15, USP16, USP18, USP19, USP2, USP20, USP21, USP22,
USP24, USP25, USP27X, USP28, USP3, USP30, USP31, USP32, USP33, USP34, USP35, USP36, USP37, USP38, USP39, USP4, USP40, USP42, USP43, USP44, USP45, USP46, USP47, USP48, USP49,
USP5, USP51, USP53, USP54, USP6NL, USP7, USP8, USP9X, USPL1, UST, UTF1, UTP11, UTP14A, UTP15, UTP18, UTP20, UTP23, UTP25, UTP3, UTP4, UTP6, UTRN, UTS2B, UTS2R, UTY,
UVRAG, UVSSA, UXS1, UXT, VAC14, VAMP1, VAMP2, VAMP3, VAMP4, VAMP5, VAMP7, VAMP8, VANGL1, VANGL2, VAPA, VARS1, VARS2, VASH1, VASH2, VASN, VASP, VAT1, VAT1L, VAV2, VAV3,
VAX1, VAX2, VBP1, VCAM1, VCAN, VCF1, VCF2, VCL, VCP, VCPIP1, VCPKMT, VDAC1, VDAC2, VDAC3, VDR, VEGFA, VEGFB, VEGFC, VENTX, VEPH1, VEZF1, VEZT, VGF, VGLL2, VGLL3,
VGLL4, VHL, VILL, VIM, VIPAS39, VIPR1, VIPR2, VIRMA, VIT, VKORC1, VKORC1L1, VLDLR, VMA12, VMA21, VMA22, VMAC, VMP1, VOPP1, VPS11, VPS13A, VPS13B, VPS13C, VPS13D, VPS16, VPS18,
VPS25, VPS26A, VPS26B, VPS26C, VPS28, VPS29, VPS33A, VPS33B, VPS35, VPS35L, VPS36, VPS37A, VPS37C, VPS37D, VPS39, VPS45, VPS4A, VPS4B, VPS50, VPS52, VPS53, VPS54, VPS8, VPS9D1, VRK1,
VRK2, VRK3, VRTN, VSIG10, VSIG10L, VSIG2, VSIG8, VSIR, VSNL1, VSTM2A, VSTM2B, VSTM2L, VSTM4, VSTM5, VSX1, VSX2, VTA1, VTI1A, VTI1B, VWA1, VWA2, VWA3B, VWA5A, VWA5B1, VWA5B2,
VWA8, VWC2, VWC2L, VWCE, VWDE, VXN, WAC, WAPL, WARS1, WARS2, WAS, WASF1, WASF2, WASF3, WASHC2A, WASHC2C, WASHC4, WASHC5, WASL, WBP1, WBP11, WBP1L, WBP2, WBP4, WDCP,
WDFY1, WDFY2, WDFY3, WDHD1, WDPCP, WDR1, WDR11, WDR12, WDR13, WDR17, WDR18, WDR19, WDR20, WDR24, WDR25, WDR26, WDR27, WDR3, WDR31, WDR33, WDR35, WDR37, WDR38, WDR4, WDR41,
WDR43, WDR44, WDR45, WDR45B, WDR46, WDR47, WDR48, WDR49, WDR5, WDR53, WDR54, WDR55, WDR59, WDR5B, WDR6, WDR62, WDR7, WDR70, WDR72, WDR73, WDR74, WDR75, WDR76, WDR77, WDR81,
WDR82, WDR83, WDR83OS, WDR86, WDR87, WDR89, WDR90, WDR91, WDR93, WDSUB1, WDTC1, WEE1, WFDC2, WFDC3, WFDC8, WFIKKN1, WFIKKN2, WFS1, WHAMM, WHR1, WHRN, WIF1, WIPF1, WIPF2, WIPF3,
WIPI1, WIPI2, WIZ, WLS, WNK1, WNK2, WNK3, WNK4, WNT1, WNT10A, WNT10B, WNT11, WNT2, WNT2B, WNT3, WNT3A, WNT4, WNT5A, WNT5B, WNT6, WNT7A, WNT7B, WNT9A, WNT9B, WRAP53,
WRAP73, WRN, WRNIP1, WSB1, WSB2, WSCD1, WSCD2, WT1, WTAP, WTIP, WWC1, WWC2, WWC3, WWOX, WWP1, WWTR1, XAB2, XBP1, XCR1, XK, XKR4, XKR5, XKR6, XKR7, XKR8,
XKR9, XKRX, XPA, XPC, XPNPEP1, XPNPEP3, XPO1, XPO4, XPO5, XPO6, XPO7, XPOT, XRCC1, XRCC2, XRCC3, XRCC4, XRCC6, XRN1, XRN2, XRRA1, XTBD1, XXYLT1, XYLB, XYLT1, XYLT2,
YAE1, YAF2, YAP1, YARS1, YARS2, YBEY, YBX1, YBX2, YBX3, YDJC, YEATS2, YEATS4, YES1, YIF1A, YIPF1, YIPF2, YIPF3, YIPF4, YIPF5, YIPF6, YIPF7, YJU2, YJU2B, YKT6, YLPM1,
YME1L1, YOD1, YPEL1, YPEL2, YPEL3, YPEL5, YRDC, YTHDC1, YTHDC2, YTHDF1, YTHDF2, YTHDF3, YWHAB, YWHAE, YWHAG, YWHAH, YWHAQ, YWHAZ, YY1, YY1AP1, ZAR1, ZAR1L, ZBBX, ZBED1, ZBED11,
ZBED3, ZBED4, ZBED5, ZBED6, ZBED8L, ZBTB1, ZBTB10, ZBTB11, ZBTB12, ZBTB14, ZBTB16, ZBTB17, ZBTB18, ZBTB2, ZBTB20, ZBTB21, ZBTB22, ZBTB24, ZBTB25, ZBTB26, ZBTB3, ZBTB32, ZBTB34, ZBTB35, ZBTB37,
ZBTB38, ZBTB39, ZBTB4, ZBTB40, ZBTB41, ZBTB42, ZBTB43, ZBTB44, ZBTB45, ZBTB46, ZBTB48, ZBTB49, ZBTB5, ZBTB6, ZBTB7A, ZBTB7B, ZBTB7C, ZBTB8A, ZBTB8B, ZBTB9, ZC2HC1A, ZC2HC1C, ZC3H10, ZC3H11A, ZC3H11D,
ZC3H12A, ZC3H12C, ZC3H13, ZC3H14, ZC3H15, ZC3H18, ZC3H3, ZC3H4, ZC3H6, ZC3H7A, ZC3H7B, ZC3H8, ZC3HAV1, ZC3HAV1L, ZC3HC1, ZC4H2, ZCCHC10, ZCCHC12, ZCCHC14, ZCCHC17, ZCCHC18, ZCCHC2, ZCCHC24, ZCCHC4, ZCCHC7,
ZCCHC8, ZCCHC9, ZCRB1, ZCWPW1, ZCWPW2, ZDBF2, ZDHHC1, ZDHHC12, ZDHHC13, ZDHHC14, ZDHHC15, ZDHHC16, ZDHHC17, ZDHHC18, ZDHHC2, ZDHHC20, ZDHHC21, ZDHHC22, ZDHHC23, ZDHHC24, ZDHHC3, ZDHHC4, ZDHHC5, ZDHHC6, ZDHHC7,
ZDHHC8, ZDHHC9, ZEB1, ZEB2, ZER1, ZFAND1, ZFAND2A, ZFAND2B, ZFAND3, ZFAND4, ZFAND5, ZFAND6, ZFAT, ZFC3H1, ZFHX2, ZFHX3, ZFHX4, ZFP1, ZFP14, ZFP2, ZFP28, ZFP3, ZFP30, ZFP36, ZFP36L1,
ZFP36L2, ZFP37, ZFP41, ZFP42, ZFP62, ZFP64, ZFP69, ZFP69B, ZFP82, ZFP90, ZFP91, ZFP91-CNTF, ZFPL1, ZFPM1, ZFPM2, ZFR, ZFR2, ZFTA, ZFTRAF1, ZFX, ZFY, ZFYVE1, ZFYVE16, ZFYVE19, ZFYVE21,
ZFYVE26, ZFYVE27, ZFYVE28, ZFYVE9, ZGPAT, ZGRF1, ZHX1, ZHX1-C8orf76, ZHX2, ZHX3, ZIC1, ZIC2, ZIC3, ZIC4, ZIC5, ZIK1, ZKSCAN1, ZKSCAN2, ZKSCAN4, ZKSCAN5, ZKSCAN7, ZKSCAN8, ZMAT1, ZMAT2, ZMAT3,
ZMAT4, ZMAT5, ZMIZ1, ZMIZ2, ZMPSTE24, ZMYM2, ZMYM3, ZMYM4, ZMYM5, ZMYM6, ZMYND10, ZMYND11, ZMYND12, ZMYND15, ZMYND19, ZNF10, ZNF101, ZNF106, ZNF107, ZNF112, ZNF114, ZNF12, ZNF121, ZNF132, ZNF133,
ZNF134, ZNF135, ZNF136, ZNF138, ZNF14, ZNF140, ZNF141, ZNF142, ZNF143, ZNF146, ZNF148, ZNF154, ZNF155, ZNF16, ZNF160, ZNF165, ZNF169, ZNF17, ZNF174, ZNF175, ZNF177, ZNF18, ZNF180, ZNF181, ZNF182,
ZNF184, ZNF185, ZNF189, ZNF19, ZNF195, ZNF197, ZNF2, ZNF20, ZNF200, ZNF202, ZNF205, ZNF207, ZNF212, ZNF213, ZNF214, ZNF215, ZNF219, ZNF221, ZNF222, ZNF223, ZNF224, ZNF226, ZNF227, ZNF229, ZNF23,
ZNF230, ZNF232, ZNF233, ZNF234, ZNF236, ZNF239, ZNF24, ZNF250, ZNF251, ZNF256, ZNF26, ZNF260, ZNF263, ZNF264, ZNF266, ZNF268, ZNF273, ZNF274, ZNF275, ZNF276, ZNF277, ZNF28, ZNF280C, ZNF280D, ZNF281,
ZNF282, ZNF283, ZNF284, ZNF285, ZNF286A, ZNF286B, ZNF287, ZNF292, ZNF296, ZNF30, ZNF300, ZNF302, ZNF304, ZNF311, ZNF316, ZNF317, ZNF318, ZNF319, ZNF32, ZNF320, ZNF321P, ZNF322, ZNF324, ZNF324B, ZNF326,
ZNF329, ZNF331, ZNF333, ZNF334, ZNF335, ZNF337, ZNF33A, ZNF33B, ZNF34, ZNF341, ZNF343, ZNF345, ZNF346, ZNF347, ZNF35, ZNF354A, ZNF354B, ZNF354C, ZNF358, ZNF362, ZNF365, ZNF367, ZNF37A, ZNF382, ZNF383,
ZNF384, ZNF385A, ZNF385B, ZNF385C, ZNF385D, ZNF391, ZNF394, ZNF395, ZNF396, ZNF397, ZNF398, ZNF404, ZNF407, ZNF408, ZNF41, ZNF410, ZNF414, ZNF415, ZNF416, ZNF417, ZNF418, ZNF419, ZNF420, ZNF423, ZNF425,
ZNF426, ZNF428, ZNF43, ZNF432, ZNF433, ZNF436, ZNF438, ZNF44, ZNF440, ZNF441, ZNF442, ZNF443, ZNF444, ZNF445, ZNF446, ZNF449, ZNF45, ZNF451, ZNF454, ZNF460, ZNF461, ZNF462, ZNF467, ZNF468, ZNF470,
ZNF471, ZNF473, ZNF48, ZNF480, ZNF483, ZNF484, ZNF485, ZNF486, ZNF487, ZNF488, ZNF490, ZNF491, ZNF493, ZNF496, ZNF497, ZNF500, ZNF501, ZNF502, ZNF503, ZNF506, ZNF507, ZNF510, ZNF511, ZNF511-PRAP1, ZNF512,
ZNF512B, ZNF513, ZNF514, ZNF516, ZNF517, ZNF518A, ZNF518B, ZNF519, ZNF521, ZNF524, ZNF525, ZNF526, ZNF527, ZNF528, ZNF529, ZNF530, ZNF536, ZNF540, ZNF543, ZNF544, ZNF546, ZNF547, ZNF548, ZNF549, ZNF550,
ZNF551, ZNF554, ZNF555, ZNF557, ZNF558, ZNF559, ZNF561, ZNF563, ZNF564, ZNF565, ZNF566, ZNF567, ZNF568, ZNF569, ZNF57, ZNF570, ZNF571, ZNF573, ZNF574, ZNF575, ZNF576, ZNF579, ZNF580, ZNF581, ZNF582,
ZNF583, ZNF584, ZNF585A, ZNF585B, ZNF586, ZNF587, ZNF587B, ZNF589, ZNF592, ZNF593, ZNF594, ZNF596, ZNF597, ZNF598, ZNF599, ZNF600, ZNF605, ZNF606, ZNF607, ZNF608, ZNF609, ZNF610, ZNF611, ZNF613, ZNF614,
ZNF615, ZNF619, ZNF620, ZNF621, ZNF622, ZNF623, ZNF625, ZNF625-ZNF20, ZNF626, ZNF627, ZNF628, ZNF629, ZNF630, ZNF638, ZNF639, ZNF641, ZNF644, ZNF646, ZNF653, ZNF654, ZNF655, ZNF658, ZNF660, ZNF664, ZNF665,
ZNF667, ZNF668, ZNF670, ZNF670-ZNF695, ZNF671, ZNF672, ZNF674, ZNF675, ZNF677, ZNF678, ZNF681, ZNF682, ZNF684, ZNF687, ZNF688, ZNF69, ZNF691, ZNF692, ZNF695, ZNF696, ZNF697, ZNF699, ZNF7, ZNF70, ZNF700,
ZNF703, ZNF704, ZNF706, ZNF707, ZNF708, ZNF709, ZNF71, ZNF710, ZNF711, ZNF713, ZNF717, ZNF718, ZNF721, ZNF730, ZNF732, ZNF738, ZNF74, ZNF740, ZNF746, ZNF747, ZNF749, ZNF75A, ZNF75D, ZNF76, ZNF761,
ZNF763, ZNF764, ZNF765, ZNF768, ZNF77, ZNF770, ZNF771, ZNF772, ZNF773, ZNF774, ZNF775, ZNF776, ZNF777, ZNF778, ZNF780A, ZNF780B, ZNF781, ZNF782, ZNF783, ZNF784, ZNF785, ZNF786, ZNF787, ZNF788P, ZNF789,
ZNF79, ZNF790, ZNF791, ZNF792, ZNF793, ZNF799, ZNF8, ZNF800, ZNF804A, ZNF804B, ZNF805, ZNF808, ZNF81, ZNF813, ZNF814, ZNF816, ZNF821, ZNF823, ZNF827, ZNF829, ZNF83, ZNF830, ZNF831, ZNF836, ZNF837,
ZNF839, ZNF84, ZNF841, ZNF843, ZNF844, ZNF845, ZNF846, ZNF85, ZNF850, ZNF852, ZNF853, ZNF860, ZNF862, ZNF865, ZNF875, ZNF878, ZNF879, ZNF880, ZNF891, ZNF90, ZNF92, ZNF93, ZNFX1, ZNG1C, ZNG1E,
ZNHIT1, ZNHIT2, ZNHIT3, ZNHIT6, ZNRD2, ZNRF1, ZNRF2, ZNRF3, ZP3, ZPBP, ZPR1, ZRANB2, ZRANB3, ZRSR2, ZSCAN1, ZSCAN12, ZSCAN16, ZSCAN18, ZSCAN2, ZSCAN20, ZSCAN21, ZSCAN22, ZSCAN23, ZSCAN25, ZSCAN26,
ZSCAN29, ZSCAN30, ZSCAN32, ZSCAN5A, ZSCAN9, ZSWIM2, ZSWIM3, ZSWIM4, ZSWIM5, ZSWIM6, ZSWIM7, ZSWIM8, ZSWIM9, ZUP1, ZW10, ZWILCH, ZWINT, ZXDC, ZYG11A, ZYG11B, ZYX, ZZEF1, ZZZ3

Transcription factor: KDM4A (lysine demethylase 4A)
